Structure: basal ganglia (part 2 of 5)
Species: Mus musculus
Database: Alliance of Genome Resources curated wild-type expression
Identifier: EMAPA:32673
Parent terms: part of telencephalon
Child terms with annotated genes: amygdala (2333); pallidum (984); claustrum (28)
Aspect: anatomical structure

Genes expressed here, continued:
- Tkt: (TS22, RNA in situ) PMID:14681479
- Drd4: (TS28, RNA in situ) PMID:16602821
- Drd5: (TS28, RNA in situ) PMID:16602821
- Avpr1a: (TS28, RNA in situ) PMID:16602821
- Ptpru: (TS22, RNA in situ) PMID:14681479
- Hdac3: (TS28, RNA in situ) PMID:16602821
- Fgf9: (TS22, RNA in situ) PMID:14681479
- Lhx8: (TS22, RNA in situ) PMID:14681479
- Dock7: (TS28, RNA in situ) PMID:16602821
- Rdh13: (TS22, RNA in situ) PMID:14681479
- Celsr3: (TS28, RNA in situ) PMID:16602821
- Thtpa: (TS22, RNA in situ) PMID:14681479
- Calm3: (TS22, RNA in situ) PMID:14681479
- Grik1: (TS22, RNA in situ) PMID:14681479
- Pnoc: (TS28, RNA in situ) PMID:16602821
- Cdk14: (TS22, RNA in situ) PMID:14681479
- Sars2: (TS22, RNA in situ) PMID:14681479
- Pou5f1: (TS28, RNA in situ) PMID:16602821
- Ogfrl1 (opioid growth factor receptor-like 1): (TS28, RNA in situ) PMID:21862448
- Ntan1 (N-terminal Asn amidase): (TS22, RNA in situ) PMID:14681479
- Pdha1: (TS22, RNA in situ) PMID:14681479
- Rpe: (TS22, RNA in situ) PMID:14681479
- Gpr88: (TS22, RNA in situ) PMID:14681479; (TS26, RNA in situ) PMID:30635555
- Htr3a: (TS28, RNA in situ) PMID:16602821
- Rrp8: (TS28, RNA in situ) PMID:16602821
- Cntn4: (TS28, RNA in situ) PMID:16602821
- Slc19a1: (TS22, RNA in situ) PMID:14681479
- Lrrc3: (TS22, RNA in situ) PMID:14681479
- Cenpf: (TS22, RNA in situ) PMID:14681479
- Sos1: (TS28, RNA in situ) PMID:16602821
- Rims4: (TS28, RNA in situ) PMID:16602821
- Ube4b: (TS22, RNA in situ) PMID:14681479
- Cox6c: (TS22, RNA in situ) PMID:14681479
- Gal: (TS28, RNA in situ) PMID:16602821
- Glud1: (TS22, RNA in situ) PMID:14681479; (TS28, RNA in situ) PMID:16602821
- Msmo1: (TS28, RNA in situ) PMID:16602821; (TS22, RNA in situ) PMID:14681479
- Stmn3: (TS22, RNA in situ) PMID:14681479
- Polr3e: (TS22, RNA in situ) PMID:14681479
- Chl1: (TS28, RNA in situ) PMID:16602821
- Mtmr7: (TS28, RNA in situ) PMID:16602821; (TS22, RNA in situ) PMID:14681479
- Idi1: (TS22, RNA in situ) PMID:14681479
- Rest (RE1-silencing transcription factor): (TS28, RNA in situ) PMID:16602821
- Ttc3: (TS22, RNA in situ) PMID:14681479
- Pvalb: (TS28, RNA in situ) PMID:16602821
- Ndufs1: (TS22, RNA in situ) PMID:14681479
- Slc16a6 (solute carrier family 16 (monocarboxylic acid transporters), member 6): (TS28, RNA in situ) PMID:16602821
- Galnt18: (TS22, RNA in situ) PMID:14681479
- Sparcl1: (TS28, RNA in situ) PMID:16602821
- Map2k1: (TS22, RNA in situ) PMID:14681479
- Nr3c1: (TS28, RNA in situ) PMID:16602821
- Gcm2: (TS28, RNA in situ) PMID:16602821
- Htr4: (TS28, RNA in situ) PMID:16602821
- Cxcr6: (TS28, RNA in situ) PMID:16602821
- AI606473: (TS22, RNA in situ) PMID:14681479
- Snhg1 (small nucleolar RNA host gene 1): (TS28, RNA in situ) PMID:16602821
- Wnt8b: (TS22, RNA in situ) PMID:14681479
- Setbp1: (TS28, RNA in situ) PMID:16602821
- Cdh5: (TS22, RNA in situ) PMID:14681479
- Epha6: (TS28, RNA in situ) PMID:16602821
- Dlg2: (TS28, RNA in situ) PMID:16602821
- Smim11: (TS22, RNA in situ) PMID:14681479
- Lingo1: (TS28, RNA in situ) PMID:16602821
- Dedd: (TS28, RNA in situ) PMID:16602821
- Tyms (thymidylate synthase): (TS22, RNA in situ) PMID:14681479
- Crb3 (crumbs family member 3): (TS28, RNA in situ) PMID:16602821
- Gpi1: (TS22, RNA in situ) PMID:14681479
- Fgf7: (TS22, RNA in situ) PMID:14681479
- Pycr1: (TS22, RNA in situ) PMID:14681479
- Syngr1: (TS28, RNA in situ) PMID:9760194
- Mbd2: (TS28, RNA in situ) PMID:16602821
- Ca15: (TS22, RNA in situ) PMID:14681479
- Aco2: (TS28, RNA in situ) PMID:16602821; (TS22, RNA in situ) PMID:14681479
- Cpsf4l: (TS28, RNA in situ) PMID:16602821
- En1: (TS28, RNA in situ) PMID:16602821
- Tbr1: (TS22, RNA in situ) PMID:14681479
- Elf2: (TS28, RNA in situ) PMID:16602821; (TS22, RNA in situ) PMID:14681479
- Aurkb: (TS22, RNA in situ) PMID:14681479
- Mpc1: (TS28, RNA in situ) PMID:16602821
- Aars1: (TS22, RNA in situ) PMID:14681479
- Map2k3: (TS22, RNA in situ) PMID:14681479
- Snca (synuclein, alpha): (TS28, RNA in situ) PMID:16602821
- Brca1: (TS22, RNA in situ) PMID:14681479
- Chrnb2: (TS22, RNA in situ) PMID:14681479; (TS28, RNA in situ) PMID:16602821
- Prim1: (TS22, RNA in situ) PMID:14681479
- Foxn1: (TS28, RNA in situ) PMID:16602821
- Kcnip3: (TS28, RNA in situ) PMID:11161465
- Ndufa2: (TS22, RNA in situ) PMID:14681479
- Prmt3: (TS28, RNA in situ) PMID:16602821
- Tenm2: (TS22, RNA in situ) PMID:14681479
- Ccl12: (TS28, RNA in situ) PMID:16602821
- Eif2b1: (TS28, RNA in situ) PMID:16602821
- Cox7c: (TS22, RNA in situ) PMID:14681479
- Tmod3: (TS22, RNA in situ) PMID:14681479
- Sppl3: (TS28, RNA in situ) PMID:16602821
- Glrb: (TS22, RNA in situ) PMID:14681479
- Elovl6: (TS22, RNA in situ) PMID:14681479
- F2rl1: (TS28, RNA in situ) PMID:16602821
- Paox: (TS28, RNA in situ) PMID:16602821
- Flt3l: (TS28, RNA in situ) PMID:16602821
- Hdac5: (TS28, RNA in situ) PMID:16602821
- Cbfa2t3: (TS28, RNA in situ) PMID:16602821
- Bmp5: (TS28, RNA in situ) PMID:16602821
- Pacsin1: (TS28, RNA in situ) PMID:16602821
- Ftsj3: (TS28, RNA in situ) PMID:16602821
- Zfp503: (TS22, RNA in situ) PMID:14681479
- Polr1b: (TS22, RNA in situ) PMID:14681479
- Cnot10: (TS28, western) PMID:21741365
- Ifit1: (TS22, RNA in situ) PMID:14681479
- Per2: (TS28, RNA in situ) PMID:16602821; (TS22, RNA in situ) PMID:14681479
- Recql4: (TS22, RNA in situ) PMID:14681479
- Mtf2: (TS22, RNA in situ) PMID:14681479
- Ak2: (TS22, RNA in situ) PMID:14681479
- Etf1: (TS28, RNA in situ) PMID:16602821
- Gnpat: (TS22, RNA in situ) PMID:14681479
- Cfdp1 (craniofacial development protein 1): (TS28, RNA in situ) PMID:16602821
- Fzd3: (TS22, RNA in situ) PMID:14681479
- Tfpi: (TS28, RNA in situ) PMID:16602821
- Eef1b2: (TS28, RNA in situ) PMID:16602821
- Naa15: (TS27, RNA in situ) PMID:11297529
- Arid1a: (TS22, RNA in situ) PMID:14681479
- Dnmt1: (TS28, RNA in situ) PMID:16602821; (TS22, RNA in situ) PMID:14681479
- Sema4d: (TS28, RNA in situ) PMID:16602821
- Kif15: (TS22, RNA in situ) PMID:14681479
- Gstz1: (TS22, RNA in situ) PMID:14681479
- Arfgef3: (TS28, RNA in situ) PMID:16602821
- Oasl2 (2'-5' oligoadenylate synthetase-like 2): (TS28, RNA in situ) PMID:16602821
- Qdpr: (TS22, RNA in situ) PMID:14681479
- Twf1: (TS22, RNA in situ) PMID:14681479
- Acot2: (TS22, RNA in situ) PMID:14681479
- Pitpnm1: (TS28, RNA in situ) PMID:16602821
- Sdhd: (TS22, RNA in situ) PMID:14681479
- Gclc: (TS22, RNA in situ) PMID:14681479
- Gys1: (TS22, RNA in situ) PMID:14681479
- Crk: (TS28, RNA in situ) PMID:16602821
- Chn2: (TS28, RNA in situ) PMID:16602821
- Tmem9: (TS28, RNA in situ) PMID:16602821
- Ntm: (TS28, RNA in situ) PMID:16602821; (TS22, RNA in situ) PMID:14681479
- Trip13: (TS22, RNA in situ) PMID:14681479
- Rab23: (TS28, RNA in situ) PMID:16602821
- Dgkg: (TS28, RNA in situ) PMID:16602821; (TS22, RNA in situ) PMID:14681479
- Cab39l: (TS28, RNA in situ) PMID:16602821
- Supt16: (TS22, RNA in situ) PMID:14681479
- Ier5: (TS28, RNA in situ) PMID:16602821
- Ifngr2: (TS22, RNA in situ) PMID:14681479
- Pkd1: (TS28, RNA in situ) PMID:16602821
- Nkx2-1: (TS28, RNA in situ) PMID:16602821; (TS22, RNA in situ) PMID:14681479
- Phgdh: (TS22, RNA in situ) PMID:14681479
- Atp6v0e2: (TS22, RNA in situ) PMID:14681479
- Lhx3: (TS28, RNA in situ) PMID:16602821; (TS22, RNA in situ) PMID:14681479
- Neurod1: (TS22, RNA in situ) PMID:14681479
- Crls1: (TS22, RNA in situ) PMID:14681479
- Or2y7: (TS28, RNA in situ) PMID:16602821
- Ppp4r1: (TS28, RNA in situ) PMID:16602821
- Paics: (TS22, RNA in situ) PMID:14681479
- Ptprt: (TS22, RNA in situ) PMID:14681479
- Malat1: (TS28, RNA in situ) PMID:16602821
- Cyfip2: (TS28, RNA in situ) PMID:16602821
- Glce: (TS28, RNA in situ) PMID:16602821
- Cbln2: (TS28, RNA in situ) PMID:16602821
- Crh: (TS28, RNA in situ) PMID:16602821
- Npy5r: (TS28, RNA in situ) PMID:16602821
- Abcb10: (TS22, RNA in situ) PMID:14681479
- Ctsk: (TS28, RNA in situ) PMID:16602821
- Adra1b: (TS28, RNA in situ) PMID:16602821
- Cnot6: (TS28, western) PMID:21741365; (TS22, RNA in situ) PMID:14681479
- Elk4: (TS28, RNA in situ) PMID:16602821
- Acadvl: (TS22, RNA in situ) PMID:14681479
- Cln8: (TS28, RNA in situ) PMID:16602821
- Gmds: (TS22, RNA in situ) PMID:14681479
- Fabp3: (TS22, RNA in situ) PMID:14681479
- Lpar2: (TS28, RNA in situ) PMID:16602821
- Mybbp1a: (TS22, RNA in situ) PMID:14681479
- Rorb: (TS28, RNA in situ) PMID:16602821; (TS22, RNA in situ) PMID:14681479
- Ccnl2: (TS22, RNA in situ) PMID:14681479
- Snap91: (TS28, RNA in situ) PMID:16602821
- Pdxk: (TS22, RNA in situ) PMID:14681479
- Tlx2: (TS22, RNA in situ) PMID:14681479
- Dhx57: (TS28, RNA in situ) PMID:16602821
- Neurod6: (TS22, RNA in situ) PMID:14681479
- Fmr1: (TS28, RNA in situ) PMID:16602821
- Bcl2: (TS28, western) PMID:7753802
- Sema4a: (TS28, RNA in situ) PMID:16602821
- Atp6v1g1: (TS22, RNA in situ) PMID:14681479
- Pipox: (TS22, RNA in situ) PMID:14681479
- Pigk: (TS22, RNA in situ) PMID:14681479
- Nampt: (TS22, RNA in situ) PMID:14681479
- Foxc2: (TS28, RNA in situ) PMID:16602821
- Coasy: (TS22, RNA in situ) PMID:14681479
- Ccl17: (TS28, RNA in situ) PMID:16602821
- Sf1: (TS28, RNA in situ) PMID:16602821
- Mtmr1: (TS22, RNA in situ) PMID:14681479
- Gabrr2: (TS28, RNA in situ) PMID:16602821
- Pigs: (TS22, RNA in situ) PMID:14681479
- Top2b: (TS28, RNA in situ) PMID:16602821
- Eif4e3: (TS28, RNA in situ) PMID:16602821
- Sort1 (sortilin 1): (TS28, RNA in situ) PMID:16602821
- Mrps16: (TS28, RNA in situ) PMID:16602821
- Wfdc2: (TS28, RNA in situ) PMID:16602821
- Atf6b: (TS22, RNA in situ) PMID:14681479
- Ahcyl1: (TS22, RNA in situ) PMID:14681479
- Foxd3 (forkhead box D3): (TS28, RNA in situ) PMID:16602821
- Cbs: (TS22, RNA in situ) PMID:14681479
- Abca1: (TS22, RNA in situ) PMID:14681479
- Aldoa: (TS22, RNA in situ) PMID:14681479
- Vegfb: (TS28, RNA in situ) PMID:16602821
- Ndufv3 (NADH:ubiquinone oxidoreductase core subunit V3): (TS22, RNA in situ) PMID:14681479
- Acsl6: (TS22, RNA in situ) PMID:14681479
- Grm4: (TS28, RNA in situ) PMID:16602821
- Hhex: (TS28, RNA in situ) PMID:16602821
- Bcl10: (TS28, RNA in situ) PMID:16602821
- Srgap2: (TS28, RNA in situ) PMID:16602821
- Rgmb (repulsive guidance molecule family member B): (TS28, RNA in situ) PMID:15053976
- Memo1: (TS22, RNA in situ) PMID:14681479
- Wiz: (TS27, RNA in situ) PMID:9795207; (TS24, RNA in situ) PMID:9795207; 1 more
- Kcnt2: (TS22, immunohistochemistry) PMID:21862448; (TS23, immunohistochemistry) PMID:21862448
- Adcy4 (adenylate cyclase 4): (TS22, RNA in situ) PMID:14681479
- Arg1: (TS28, RNA in situ) PMID:16602821
- Adh5: (TS22, RNA in situ) PMID:14681479
- Fzd2: (TS22, RNA in situ) PMID:14681479
- Prodh: (TS28, RNA in situ) PMID:16602821; (TS28, RT-PCR) PMID:14614146
- Cops7b: (TS28, RNA in situ) PMID:16602821
- Eif3c: (TS28, RNA in situ) PMID:16602821
- Pofut2: (TS22, RNA in situ) PMID:14681479
- Bmpr2: (TS28, RNA in situ) PMID:16602821
- Nnat: (TS28, RNA in situ) PMID:16602821
- Flt3: (TS28, RNA in situ) PMID:16602821
- Tgfb2: (TS28, RNA in situ) PMID:16602821
- Astn1: (TS28, RNA in situ) PMID:16602821
- Itsn1: (TS22, RNA in situ) PMID:14681479
- Adcy6: (TS22, RNA in situ) PMID:14681479; (TS28, RNA in situ) PMID:16602821
- Eif2b4: (TS28, RNA in situ) PMID:16602821
- Sirt6: (TS28, RNA in situ) PMID:16602821
- Gaa: (TS28, RNA in situ) PMID:16602821
- Npy2r: (TS28, RNA in situ) PMID:16602821; (TS28, RNA in situ) PMID:9722158
- Lrrtm1: (TS28, RNA in situ) PMID:16602821
- Myt1l: (TS28, RNA in situ) PMID:16602821
- Bax: (TS28, RNA in situ) PMID:16602821
- Camk1g: (TS28, RNA in situ) PMID:16602821
- Ass1: (TS22, RNA in situ) PMID:14681479
- Pole4: (TS22, RNA in situ) PMID:14681479
- Rgma (repulsive guidance molecule family member A): (TS28, RNA in situ) PMID:15053976
- Bmp3: (TS28, RNA in situ) PMID:16602821
- Limch1: (TS28, RNA in situ) PMID:16602821
- Myo10: (TS28, RNA in situ) PMID:16602821
- Syne2: (TS22, RNA in situ) PMID:14681479
- Cisd2: (TS28, RNA in situ) PMID:16602821
- Dennd6b: (TS23, RNA in situ) PMID:21267068
- Syt7 (synaptotagmin VII): (TS22, RNA in situ) PMID:14681479
- Wars1: (TS28, RNA in situ) PMID:16602821
- Ntrk3 (neurotrophic tyrosine kinase, receptor, type 3): (TS22, RNA in situ) PMID:14681479; (TS28, RNA in situ) PMID:16602821
- Itln1: (TS28, immunohistochemistry) PMID:15222482
- Prim2: (TS22, RNA in situ) PMID:14681479
- Adamts1: (TS22, RNA in situ) PMID:14681479
- Phf24: (TS28, RNA in situ) PMID:16602821
- Lrrn3: (TS28, RNA in situ) PMID:16602821
- Nckap5l: (TS28, RNA in situ) PMID:16602821
- Chrnb4 (cholinergic receptor, nicotinic, beta polypeptide 4): (TS28, RNA in situ) PMID:16602821; (TS22, RNA in situ) PMID:14681479
- Gadd45g: (TS22, RNA in situ) PMID:14681479
- Pax6: (TS22, RNA in situ) PMID:14681479; (TS28, RNA in situ) PMID:16602821
- Lepr: (TS28, RNA in situ) PMID:16602821
- Atxn10: (TS28, RNA in situ) PMID:16602821
- Calb2 (calbindin 2): (TS22, RNA in situ) PMID:14681479
- Ackr3 (atypical chemokine receptor 3): (TS28, RNA in situ) PMID:16602821
- Pdk1: (TS22, RNA in situ) PMID:14681479
- Asb5: (TS28, RNA in situ) PMID:16602821
- Trp53inp1: (TS22, RNA in situ) PMID:14681479
- Rcan2: (TS25, immunohistochemistry) PMID:21862448; (TS28, RNA in situ) PMID:16602821; 2 more
- Rufy3: (TS28, RNA in situ) PMID:16602821
- Baiap2 (brain-specific angiogenesis inhibitor 1-associated protein 2): (TS28, RNA in situ) PMID:16602821
- Mboat2: (TS22, RNA in situ) PMID:14681479
- Mrpl40: (TS28, RT-PCR) PMID:14614146
- Clcn2: (TS28, RNA in situ) PMID:16602821
- Fabp5 (fatty acid binding protein 5, epidermal): (TS28, RNA in situ) PMID:16602821
- Ndufa1: (TS22, RNA in situ) PMID:14681479
- Cdh1: (TS28, RNA in situ) PMID:16602821
- Mapk3: (TS22, RNA in situ) PMID:14681479
- Thsd7a: (TS28, RNA in situ) PMID:16602821
- Map3k7cl: (TS22, RNA in situ) PMID:14681479
- Fkbp2: (TS28, RNA in situ) PMID:16602821
- Ntn1: (TS28, RNA in situ) PMID:16602821
- Gli1: (TS28, RNA in situ) PMID:16602821
- Akt1: (TS28, RNA in situ) PMID:16602821
- Ddr2: (TS28, RNA in situ) PMID:16602821
- Tec: (TS28, RNA in situ) PMID:16602821
- Gpx8 (glutathione peroxidase 8 (putative)): (TS22, RNA in situ) PMID:14681479
- Slc13a2 (solute carrier family 13 (sodium-dependent dicarboxylate transporter), member 2): (TS22, RNA in situ) PMID:14681479
- Psma6: (TS28, RNA in situ) PMID:16602821
- Per1: (TS28, RNA in situ) PMID:16602821
- Smarca1 (SNF2 related chromatin remodeling ATPase 1): (TS28, RNA in situ) PMID:16602821
- Mtr: (TS22, RNA in situ) PMID:14681479
- Pank3: (TS22, RNA in situ) PMID:14681479
- Apobec3: (TS22, RNA in situ) PMID:14681479
- Cdkn1b: (TS28, RNA in situ) PMID:16602821
- Rtn4r: (TS28, RT-PCR) PMID:14614146
- Gstm5: (TS22, RNA in situ) PMID:14681479
- Foxo4: (TS28, RNA in situ) PMID:16602821
- Agpat3 (1-acylglycerol-3-phosphate O-acyltransferase 3): (TS22, RNA in situ) PMID:14681479
- Or8b39: (TS28, RNA in situ) PMID:16602821
- Ppp2r2d: (TS28, RNA in situ) PMID:16602821
- Api5: (TS28, RNA in situ) PMID:16602821
- Slc20a1 (solute carrier family 20, member 1): (TS22, RNA in situ) PMID:14681479
- Lypla2: (TS22, RNA in situ) PMID:14681479
- Efnb2: (TS28, RNA in situ) PMID:16602821
- S1pr2: (TS28, RNA in situ) PMID:16602821
- Hdac6: (TS28, RNA in situ) PMID:16602821
- Nkx2-5: (TS22, RNA in situ) PMID:14681479
- Itga4: (TS22, RNA in situ) PMID:14681479
- Cdh13: (TS22, RNA in situ) PMID:14681479
- Carm1: (TS28, RNA in situ) PMID:16602821
- Pcyt2: (TS22, RNA in situ) PMID:14681479
- Dnajc16: (TS22, RNA in situ) PMID:14681479
- Sfrp1 (secreted frizzled-related protein 1): (TS22, RNA in situ) PMID:14681479; (TS28, RNA in situ) PMID:16602821
- Bcat2: (TS22, RNA in situ) PMID:14681479
- Gja1 (gap junction protein, alpha 1): (TS22, RNA in situ) PMID:14681479
- Cdkn1a (cyclin dependent kinase inhibitor 1A): (TS22, RNA in situ) PMID:14681479; (TS28, RNA in situ) PMID:16602821
- Gcnt1: (TS22, RNA in situ) PMID:14681479
- Gls2: (TS22, RNA in situ) PMID:14681479
- Hsd17b10: (TS22, RNA in situ) PMID:14681479
- Cyp4v3: (TS28, RNA in situ) PMID:16602821
- Col9a2: (TS28, RNA in situ) PMID:16602821
- Becn1: (TS28, RNA in situ) PMID:16602821
- Btbd17: (TS28, RNA in situ) PMID:16602821
- Ndufab1: (TS22, RNA in situ) PMID:14681479
- Wars2 (tryptophanyl tRNA synthetase 2 (mitochondrial)): (TS22, RNA in situ) PMID:14681479
- Cdk1: (TS22, RNA in situ) PMID:14681479
- Ptch1: (TS28, RNA in situ) PMID:16602821
- Hdac10: (TS28, RNA in situ) PMID:16602821
- Rpn2: (TS22, RNA in situ) PMID:14681479
- Atg4c: (TS28, RNA in situ) PMID:16602821
- Podxl: (TS22, RNA in situ) PMID:14681479
- Impa2: (TS22, RNA in situ) PMID:14681479
- Bclaf1: (TS28, RNA in situ) PMID:16602821
- Wt1: (TS22, RNA in situ) PMID:14681479
- Gata6: (TS28, RNA in situ) PMID:16602821
- Fkbp7: (TS28, RNA in situ) PMID:16602821
- Nova1: (TS28, RNA in situ) PMID:16602821
- Anp32a: (TS22, RNA in situ) PMID:14681479
- Setdb1: (TS28, RNA in situ) PMID:16602821
- Gins1 (GINS complex subunit 1): (TS22, RNA in situ) PMID:14681479
- Hspa12b: (TS28, RNA in situ) PMID:16602821
- Hes5: (TS28, RNA in situ) PMID:16602821
- Or1e21: (TS28, RNA in situ) PMID:16602821
- Slc22a13 (solute carrier family 22 (organic cation transporter), member 13): (TS22, RNA in situ) PMID:14681479
- Sirt7: (TS28, RNA in situ) PMID:16602821
- Adcy1: (TS22, RNA in situ) PMID:14681479
- Pcsk1: (TS22, RNA in situ) PMID:14681479
- 4930507D05Rik (RIKEN cDNA 4930507D05 gene): (TS28, RNA in situ) PMID:16602821
- Ctsl: (TS28, RNA in situ) PMID:16602821
- Uros: (TS22, RNA in situ) PMID:14681479
- Gsto2: (TS22, RNA in situ) PMID:14681479
- Habp4: (TS28, RNA in situ) PMID:16602821
- Bmx: (TS28, RNA in situ) PMID:16602821
- Man1a2: (TS28, RNA in situ) PMID:16602821; (TS22, RNA in situ) PMID:14681479
- Dgat2: (TS22, RNA in situ) PMID:14681479
- Gabpa: (TS22, RNA in situ) PMID:14681479
- Lrfn2: (TS28, RNA in situ) PMID:16602821
- Ndufs3: (TS22, RNA in situ) PMID:14681479
- Trerf1: (TS28, RNA in situ) PMID:12556907
- Slc43a3: (TS28, RNA in situ) PMID:16602821
- Efna5: (TS22, RNA in situ) PMID:14681479; (TS28, RNA in situ) PMID:16602821
- Slc7a14: (TS28, RNA in situ) PMID:16602821
- Ncoa2: (TS28, RNA in situ) PMID:16602821
- E2f3 (E2F transcription factor 3): (TS22, RNA in situ) PMID:14681479
- Pde1b: (TS22, RNA in situ) PMID:14681479
- Gfap: (TS28, RNA in situ) PMID:16602821
- Clcn1: (TS28, RNA in situ) PMID:16602821
- Sh3bgr: (TS22, RNA in situ) PMID:14681479
- Pak6: (TS28, RNA in situ) PMID:16602821
- Stag2: (TS22, RNA in situ) PMID:14681479
- Unc5c: (TS25, RNA in situ) PMID:21862448; (TS23, RNA in situ) PMID:21862448; 3 more
- Strn (striatin, calmodulin binding protein): (TS28, RNA in situ) PMID:16602821
- Pisd: (TS28, RNA in situ) PMID:16602821; (TS22, RNA in situ) PMID:14681479
- Map1b: (TS28, RNA in situ) PMID:16602821
- Eva1c: (TS22, RNA in situ) PMID:14681479
- Ppp2r1a: (TS22, RNA in situ) PMID:14681479
- Sncb: (TS28, RNA in situ) PMID:16602821
- Cdkn2b: (TS28, RNA in situ) PMID:16602821
- Pcbp3: (TS22, RNA in situ) PMID:14681479
- Sprr2a1: (TS28, RNA in situ) PMID:16602821
- Aff2: (TS28, RNA in situ) PMID:16602821; (TS22, RNA in situ) PMID:14681479
- Fhl1: (TS22, RNA in situ) PMID:14681479
- Nfs1: (TS28, RNA in situ) PMID:16602821; (TS22, RNA in situ) PMID:14681479
- Cnn2 (calponin 2): (TS28, RNA in situ) PMID:16602821
- Pcdha: (TS22, RNA in situ) PMID:14681479
- Ascl2: (TS22, RNA in situ) PMID:14681479
- Dusp8: (TS28, RNA in situ) PMID:16602821
- Ptf1a: (TS28, RNA in situ) PMID:16602821
- Pkm: (TS22, RNA in situ) PMID:14681479
- Atp8a1: (TS22, RNA in situ) PMID:14681479
- Etfa: (TS22, RNA in situ) PMID:14681479
- Prdm12: (TS22, RNA in situ) PMID:14681479
- Fzd7: (TS22, RNA in situ) PMID:14681479
- Kifc5b: (TS22, RNA in situ) PMID:14681479
- Mthfr (methylenetetrahydrofolate reductase): (TS28, RNA in situ) PMID:16602821; (TS22, RNA in situ) PMID:14681479
- Kdm1b: (TS22, RNA in situ) PMID:14681479
- Qtrt1: (TS22, RNA in situ) PMID:14681479
- Mdk: (TS22, RNA in situ) PMID:14681479; (TS28, RNA in situ) PMID:16602821
- Thra: (TS22, RNA in situ) PMID:14681479
- Ank2: (TS28, RNA in situ) PMID:16602821
- Wnt3a: (TS28, RNA in situ) PMID:16602821
- Cdkn2a: (TS28, RNA in situ) PMID:16602821
- Rars2: (TS22, RNA in situ) PMID:14681479
- Intu: (TS28, RNA in situ) PMID:16602821
- Dclk2: (TS22, RNA in situ) PMID:14681479
- Got2: (TS22, RNA in situ) PMID:14681479
- Fem1b: (TS28, RNA in situ) PMID:16602821
- Plekhb1: (TS28, RNA in situ) PMID:16602821
- Fbxo38: (TS28, RNA in situ) PMID:16602821
- Brdt: (TS28, RNA in situ) PMID:16602821
- Arf3 (ARF GTPase 3): (TS22, RNA in situ) PMID:14681479
- Brap (BRCA1 associated protein): (TS28, RNA in situ) PMID:16602821
- Kif11 (kinesin family member 11): (TS22, RNA in situ) PMID:14681479
- Cryab: (TS28, RNA in situ) PMID:16602821
- Lrp12: (TS28, RNA in situ) PMID:16602821
- Inppl1: (TS22, RNA in situ) PMID:14681479
- Wnk1: (TS22, RNA in situ) PMID:14681479; (TS28, RNA in situ) PMID:16602821
- Adcy7: (TS22, RNA in situ) PMID:14681479
- Cldn5: (TS28, RT-PCR) PMID:14614146; (TS28, RNA in situ) PMID:16602821
- Ap2m1: (TS22, RNA in situ) PMID:14681479
- Atp6v0b: (TS22, RNA in situ) PMID:14681479
- Chdh (choline dehydrogenase): (TS22, RNA in situ) PMID:14681479
- Pla2g4b: (TS22, RNA in situ) PMID:14681479
- Chrm1: (TS28, RNA in situ) PMID:16602821
- Trim2: (TS28, RNA in situ) PMID:16602821
- Smc3: (TS22, RNA in situ) PMID:14681479
- Cst3: (TS28, RNA in situ) PMID:16602821
- Snap25: (TS28, RNA in situ) PMID:16602821
- Tle1: (TS22, RNA in situ) PMID:14681479
- Gsta2: (TS22, RNA in situ) PMID:14681479
- Colgalt2: (TS28, RNA in situ) PMID:16602821
- Kctd18: (TS28, RNA in situ) PMID:16602821
- Agpat5: (TS22, RNA in situ) PMID:14681479
- Slc29a1: (TS28, RNA in situ) PMID:16602821
- Aass: (TS22, RNA in situ) PMID:14681479
- Otx1: (TS28, RNA in situ) PMID:16602821; (TS22, RNA in situ) PMID:14681479
- Ndufb8: (TS22, RNA in situ) PMID:14681479
- Six5: (TS22, RNA in situ) PMID:14681479
- Acsbg1: (TS28, RNA in situ) PMID:16602821; (TS22, RNA in situ) PMID:14681479
- Zfp758: (TS28, RNA in situ) PMID:16602821
- Srrm1: (TS28, RNA in situ) PMID:16602821
- Man1a (mannosidase 1, alpha): (TS22, RNA in situ) PMID:14681479
- Chsy1: (TS22, RNA in situ) PMID:14681479
- Pfkfb3: (TS22, RNA in situ) PMID:14681479
- Cbx1: (TS22, RNA in situ) PMID:14681479
- Aatf: (TS22, RNA in situ) PMID:14681479; (TS28, RNA in situ) PMID:16602821
- Sec11c: (TS22, RNA in situ) PMID:14681479
- Kmt2d: (TS22, RNA in situ) PMID:14681479
- Esco2: (TS22, RNA in situ) PMID:14681479
- Melk: (TS22, RNA in situ) PMID:14681479
- Xpo1: (TS22, RNA in situ) PMID:14681479
- Eomes: (TS28, RNA in situ) PMID:16602821; (TS22, RNA in situ) PMID:14681479
- Pnkd (paroxysmal nonkinesiogenic dyskinesia): (TS28, RNA in situ) PMID:16602821
- Efnb1: (TS28, RNA in situ) PMID:16602821; (TS22, RNA in situ) PMID:14681479
- Sik1: (TS22, RNA in situ) PMID:14681479
- Tspan14: (TS28, RNA in situ) PMID:16602821
- S1pr3: (TS28, RNA in situ) PMID:16602821
- Smu1: (TS28, RNA in situ) PMID:16602821
- Hk1: (TS22, RNA in situ) PMID:14681479
- Pecam1: (TS28, RNA in situ) PMID:16602821
- Sdhc: (TS22, RNA in situ) PMID:14681479
- Ntn4: (TS28, RNA in situ) PMID:16602821
- Slc25a3: (TS22, RNA in situ) PMID:14681479
- Cars1: (TS22, RNA in situ) PMID:14681479
- Slc39a3: (TS22, RNA in situ) PMID:14681479
- Met: (TS28, RNA in situ) PMID:16602821
- B3gnt5: (TS22, RNA in situ) PMID:14681479
- Epha4: (TS23, immunohistochemistry) PMID:14516691; (TS22, RNA in situ) PMID:14681479; 1 more
- Wnt8a: (TS22, RNA in situ) PMID:14681479
- Trim28: (TS28, RNA in situ) PMID:16602821
- Fzd6: (TS22, RNA in situ) PMID:14681479
- Cdc73: (TS28, RNA in situ) PMID:16602821
- Glb1: (TS22, RNA in situ) PMID:14681479
- Icam2: (TS28, RNA in situ) PMID:16602821
- Mlycd: (TS22, RNA in situ) PMID:14681479
- Adarb2: (TS22, RNA in situ) PMID:14681479
- Cdh11: (TS22, RNA in situ) PMID:8853994; (TS22, RNA in situ) PMID:14681479; 1 more
- Acox1: (TS22, RNA in situ) PMID:14681479
- Lcat: (TS22, RNA in situ) PMID:14681479
- Sv2b: (TS22, immunohistochemistry) PMID:21862448; (TS23, immunohistochemistry) PMID:21862448; 1 more
- Crb1 (crumbs family member 1, photoreceptor morphogenesis associated): (TS22, RNA in situ) PMID:14681479
- S1pr1: (TS28, RNA in situ) PMID:16602821
- Gmppb: (TS22, RNA in situ) PMID:14681479
- Dhrs3: (TS28, RNA in situ) PMID:16602821
- Idh1: (TS22, RNA in situ) PMID:14681479
- Gsk3b: (TS28, RNA in situ) PMID:16602821
- Ahcy: (TS22, RNA in situ) PMID:14681479
- Cnih2: (TS22, RNA in situ) PMID:14681479
- Neurl1b: (TS28, RNA in situ) PMID:19723503; (TS27, RNA in situ) PMID:19723503
- Setd5: (TS22, RNA in situ) PMID:14681479
- Gja4: (TS28, RNA in situ) PMID:16602821
- Tgtp2: (TS22, RNA in situ) PMID:14681479
- Smc2: (TS22, RNA in situ) PMID:14681479
- Macroh2a1: (TS28, RNA in situ) PMID:16602821; (TS22, RNA in situ) PMID:14681479
- Foxa3: (TS28, RNA in situ) PMID:16602821
- Ptdss1: (TS22, RNA in situ) PMID:14681479
- Zfp521: (TS28, RNA in situ) PMID:16602821
- Cdkn1c: (TS28, RNA in situ) PMID:16602821; (TS22, RNA in situ) PMID:14681479
- Rubcn: (TS28, RNA in situ) PMID:16602821
- Csl (citrate synthase like): (TS22, RNA in situ) PMID:14681479
- Syncrip: (TS22, RNA in situ) PMID:14681479
- Ccdc163: (TS28, RNA in situ) PMID:16602821
- Fgfr2: (TS28, RNA in situ) PMID:16602821; (TS22, RNA in situ) PMID:14681479
- Prkaca: (TS22, RNA in situ) PMID:14681479
- Aup1: (TS28, RNA in situ) PMID:16602821
- Sema3a: (TS28, RNA in situ) PMID:16602821; (TS22, RNA in situ) PMID:14681479
- Ggt7: (TS22, RNA in situ) PMID:14681479
- Chrm5: (TS28, RNA in situ) PMID:16602821
- Vcam1: (TS28, RNA in situ) PMID:16602821
- Plcb3: (TS22, RNA in situ) PMID:14681479
- Dmrta2: (TS22, RNA in situ) PMID:14681479
- Cdc42ep1: (TS28, RNA in situ) PMID:16602821
- Nme7: (TS22, RNA in situ) PMID:14681479
- Apbb1: (TS22, RNA in situ) PMID:14681479
- Kera: (TS28, RNA in situ) PMID:16602821
- Prkar2b (protein kinase, cAMP dependent regulatory, type II beta): (TS28, RNA in situ) PMID:16602821
- Gpt2: (TS22, RNA in situ) PMID:14681479
- Flot1 (flotillin 1): (TS22, RNA in situ) PMID:14681479
- Entpd3: (TS22, RNA in situ) PMID:14681479
- Ube2k: (TS22, RNA in situ) PMID:14681479
- Adra2c: (TS28, RNA in situ) PMID:16602821
- Cds2: (TS28, RNA in situ) PMID:16602821; (TS25, RNA in situ) PMID:9889000
- Tlx3: (TS28, RNA in situ) PMID:16602821
- Gphn: (TS28, RNA in situ) PMID:16602821
- Gart: (TS22, RNA in situ) PMID:14681479
- Acaca: (TS22, RNA in situ) PMID:14681479
- Jarid2 (jumonji and AT-rich interaction domain containing 2): (TS22, RNA in situ) PMID:14681479
- Ppt1 (palmitoyl-protein thioesterase 1): (TS22, RNA in situ) PMID:14681479
- Eif3a: (TS28, RNA in situ) PMID:16602821
- Prdx3: (TS22, RNA in situ) PMID:14681479
- Polr3k: (TS22, RNA in situ) PMID:14681479
- Gdi2: (TS22, RNA in situ) PMID:14681479
- Eed: (TS28, RNA in situ) PMID:16602821
- Fgf11: (TS28, RNA in situ) PMID:16602821; (TS22, RNA in situ) PMID:14681479
- Arnt2 (aryl hydrocarbon receptor nuclear translocator 2): (TS25, RNA in situ) PMID:12502753; (TS27, RNA in situ) PMID:12502753
- Sorbs1: (TS28, RNA in situ) PMID:16602821
- Bbs4: (TS28, RNA in situ) PMID:16602821
- Gmps: (TS22, RNA in situ) PMID:14681479
- Efna2: (TS22, RNA in situ) PMID:14681479; (TS28, RNA in situ) PMID:16602821
- Hif1a: (TS28, RNA in situ) PMID:16602821
- Ndufa12: (TS22, RNA in situ) PMID:14681479
- Nkx3-2: (TS22, RNA in situ) PMID:14681479; (TS28, RNA in situ) PMID:16602821
